PMC2658537__F1
Homo sapiens, Harmonizome dataset PFOCR Pathway Figure Associations 2023

Sample signalling scheme showing pathways known to be active in melanoma (Pathway Figure Optical Character Recognition, )

Study: PMC2658537
Link: https://pfocr.wikipathways.org/figures/PMC2658537__F1.html
Set type: pathway

Genes (7):
- BAD (BCL2 associated agonist of cell death)
- BRAF (B-Raf proto-oncogene, serine/threonine kinase)
- MTOR (mechanistic target of rapamycin kinase)
- PTEN (phosphatase and tensin homolog)
- RICTOR (RPTOR independent companion of MTOR complex 2)
- TSC1 (TSC complex subunit 1)
- TSC2 (TSC complex subunit 2)
